Set: Lissencephaly due to LIS1 mutation ORPHA:95232
Species: Homo sapiens
Database: Enrichr library Orphanet Augmented 2021
Set type: genes associated with a disease
Resource: http://www.orphadata.org/

Genes (101):
- KLC1 (kinesin light chain 1)
- FAM199X (family with sequence similarity 199, X-linked)
- ARHGEF7 (Rho guanine nucleotide exchange factor 7)
- ATG2B (autophagy related 2B)
- YWHAG (tyrosine 3-monooxygenase/tryptophan 5-monooxygenase activation protein gamma)
- MPRIP (myosin phosphatase Rho interacting protein)
- CLTC (clathrin heavy chain)
- DYNC1LI2 (dynein cytoplasmic 1 light intermediate chain 2)
- CASD1 (CAS1 domain sialic acid O acetyltransferase 1)
- BLTP1 (bridge-like lipid transfer protein family member 1)
- TTBK2 (tau tubulin kinase 2)
- ARIH1 (ariadne RBR E3 ubiquitin protein ligase 1)
- UBR3 (ubiquitin protein ligase E3 component n-recognin 3)
- SPTAN1 (spectrin alpha, non-erythrocytic 1)
- CLCN3 (Cl-/H+ antiporter 3)
- TP53BP1 (tumor protein p53 binding protein 1)
- ATP2A2 (ATPase sarcoplasmic/endoplasmic reticulum Ca2+ transporting 2)
- TMOD2 (tropomodulin 2)
- INPP5F (inositol polyphosphate-5-phosphatase F)
- PANK3 (pantothenate kinase 3)
- RALGAPB (Ral GTPase activating protein non-catalytic subunit beta)
- WDR82 (WD repeat domain 82)
- CSRNP2 (cysteine and serine rich nuclear protein 2)
- DDHD2 (DDHD domain containing 2)
- TMEM245 (transmembrane protein 245)
- PIP4K2B (phosphatidylinositol-5-phosphate 4-kinase type 2 beta)
- DOP1A (DOP1 leucine zipper like protein A)
- ARPP19 (cAMP regulated phosphoprotein 19)
- APC (APC regulator of Wnt signaling pathway)
- ANKFY1 (ankyrin repeat and FYVE domain containing 1)
- PGAP1 (post-GPI attachment to proteins inositol deacylase 1)
- KIDINS220 (kinase D interacting substrate 220)
- TAOK1 (TAO kinase 1)
- RABGAP1 (RAB GTPase activating protein 1)
- SERINC1 (serine incorporator 1)
- ANKIB1 (ankyrin repeat and IBR domain containing 1)
- SECISBP2L (SECIS binding protein 2 like)
- SPIN1 (spindlin 1)
- CLASP1 (cytoplasmic linker associated protein 1)
- USP9X (ubiquitin specific peptidase 9 X-linked)
- DCTN5 (dynactin subunit 5)
- RAB3GAP1 (RAB3 GTPase activating protein catalytic subunit 1)
- TNKS (tankyrase)
- KPNA4 (karyopherin subunit alpha 4)
- PPP3CB (protein phosphatase 3 catalytic subunit beta)
- EXOC5 (exocyst complex component 5)
- RUFY3 (RUN and FYVE domain containing 3)
- TSPYL4 (TSPY like 4)
- NR2C2 (nuclear receptor subfamily 2 group C member 2)
- BMPR2 (bone morphogenetic protein receptor type 2)
- HECTD1 (HECT domain E3 ubiquitin protein ligase 1)
- SLC9A6 (solute carrier family 9 member A6)
- RAP2A (RAP2A, member of RAS oncogene family)
- KIAA0232 (KIAA0232)
- LANCL1 (LanC like glutathione S-transferase 1)
- USP46 (ubiquitin specific peptidase 46)
- RAPGEF2 (Rap guanine nucleotide exchange factor 2)
- DYNC1H1 (dynein cytoplasmic 1 heavy chain 1)
- FAM168B (family with sequence similarity 168 member B)
- PAFAH1B1 (platelet activating factor acetylhydrolase 1b regulatory subunit 1)
- TRIP12 (thyroid hormone receptor interactor 12)
- ZMYM4 (zinc finger MYM-type containing 4)
- PREPL (prolyl endopeptidase like)
- SPAG9 (sperm associated antigen 9)
- MTMR9 (myotubularin related protein 9)
- KIF1B (kinesin family member 1B)
- AFF4 (ALF transcription elongation factor 4)
- TTC3 (tetratricopeptide repeat domain 3)
- RTN4 (reticulon 4)
- WNK1 (WNK lysine deficient protein kinase 1)
- MYO5A (myosin VA)
- WDR47 (WD repeat domain 47)
- FBXO11 (F-box protein 11)
- PUM2 (pumilio RNA binding family member 2)
- AKAP11 (A-kinase anchoring protein 11)
- GNB1 (G protein subunit beta 1)
- RABEP1 (rabaptin, RAB GTPase binding effector protein 1)
- PJA2 (praja ring finger ubiquitin ligase 2)
- TNRC6A (trinucleotide repeat containing adaptor 6A)
- CAMSAP1 (calmodulin regulated spectrin associated protein 1)
- KCNIP4 (potassium voltage-gated channel interacting protein 4)
- ARHGAP21 (Rho GTPase activating protein 21)
- USP22 (ubiquitin specific peptidase 22)
- CLASP2 (cytoplasmic linker associated protein 2)
- FAM168A (family with sequence similarity 168 member A)
- ZYG11B (zyg-11 family member B, cell cycle regulator)
- UBQLN1 (ubiquilin 1)
- MATR3 (matrin 3)
- ADD1 (adducin 1)
- DDX6 (DEAD-box helicase 6)
- ARHGAP35 (Rho GTPase activating protein 35)
- CLSTN1 (calsyntenin 1)
- AP2B1 (adaptor related protein complex 2 subunit beta 1)
- USP47 (ubiquitin specific peptidase 47)
- USP34 (ubiquitin specific peptidase 34)
- ZDHHC17 (zDHHC palmitoyltransferase 17)
- RC3H2 (ring finger and CCCH-type domains 2)
- ZMYND11 (zinc finger MYND-type containing 11)
- CDC50A (cell division cycle 50 P4-ATPase accessory subunit A)
- MIB1 (MIB E3 ubiquitin protein ligase 1)
- CAND1 (cullin associated and neddylation dissociated 1)
